Organism: Canis lupus familiaris
Source: Gene Ontology annotations
Aspect: molecular function
Evidence codes: IEA electronic annotation

Genes annotated directly (3):
- SLC16A10 (solute carrier family 16 member 10): enables, IEA
- SLC36A4 (solute carrier family 36 member 4): enables, IEA
- SLC7A5 (solute carrier family 7 member 5): enables, IEA

GO term: L-tryptophan transmembrane transporter activity
Enables the transfer of L-tryptophan from one side of a membrane to the other. Tryptophan is 2-amino-3-(1H-indol-3-yl)propanoic acid.
Identifier: GO:0015196
Synonyms: L-tryptophan permease activity
Parent terms: is a aromatic amino acid transmembrane transporter activity; is a L-amino acid transmembrane transporter activity
